Disease: diabetic retinopathy
Species: Homo sapiens
Database: Alliance of Genome Resources disease annotations
Description: Disease of the RETINA as a complication of DIABETES MELLITUS. It is characterized by the progressive microvascular complications, such as ANEURYSM, interretinal EDEMA, and intraocular PATHOLOGIC NEOVASCULARIZATION.
Identifier: DOID:8947
Synonyms: diabetic retinopathies; retinal abnormality - diabetes-related
Parent terms: is a diabetic angiopathy; is a retinal vascular disease
Child terms with annotated genes: proliferative diabetic retinopathy (26); background diabetic retinopathy (6)
Evidence codes: IAGP association of genotype and phenotype; IDA direct assay; IEA electronic annotation; IEP expression pattern; IMP mutant phenotype

Associated genes (142):
- ACE (angiotensin I converting enzyme): marker, IEP PMID:2157294 | implicated, IAGP PMID:23065222; IAGP PMID:11106834
- ACE2 (angiotensin converting enzyme 2): implicated, IMP PMID:21792177; IMP PMID:31380462
- ACP1 (acid phosphatase 1): implicated, IDA PMID:12495297
- ADAMTS9-AS2 (ADAMTS9 antisense RNA 2): implicated, IAGP PMID:28821857
- ADIPOQ (adiponectin, C1Q and collagen domain containing): marker, IEP PMID:17970779 | implicated, IAGP PMID:24655058
- ADM (adrenomedullin): marker, IEP PMID:19216096
- ADRB3 (adrenoceptor beta 3): implicated, IAGP PMID:9313761
- AGER (advanced glycosylation end-product specific receptor): marker via orthology, IEA based on Ager (Rno) | implicated, IAGP PMID:16969646; IAGP PMID:19542745; IAGP PMID:11375354; 1 more | marker, IEP PMID:23091285
- AGT (angiotensinogen): implicated via orthology, IEA based on Agt (Rno) | implicated, IAGP PMID:10862638
- AKR1B1 (aldo-keto reductase family 1 member B): implicated, IAGP PMID:16701918; IAGP PMID:19587357 | marker via orthology, IEA based on Akr1b1 (Rno)
- AKT1 (AKT serine/threonine kinase 1): marker via orthology, IEA based on Akt1 (Rno)
- ALDH3B1 (aldehyde dehydrogenase 3 family member B1): implicated via orthology, IEA based on aldh3b1 (Dre)
- ALDH3B2 (aldehyde dehydrogenase 3 family member B2): implicated via orthology, IEA based on aldh3b1 (Dre)
- ANG (angiogenin): implicated, IDA PMID:18978347
- ANGPT1 (angiopoietin 1): implicated, IMP PMID:12000720
- ANGPT2 (angiopoietin 2): implicated via orthology, IEA based on Angpt2 (Rno)
- AOC3 (amine oxidase copper containing 3): marker, IEP PMID:11522499
- APOA4 (apolipoprotein A4): marker, IEP PMID:19081814
- APOB (apolipoprotein B): implicated, IDA PMID:19448981
- APOC3 (apolipoprotein C3): marker, IEP PMID:15642486
- APOE (apolipoprotein E): implicated, IAGP PMID:16862278
- APOH (apolipoprotein H): marker, IEP PMID:18695102
- AQP4 (aquaporin 4): implicated via orthology, IEA based on Aqp4 (Rno)
- ATG7 (autophagy related 7): marker via orthology, IEA based on Atg7 (Rno)
- BDKRB1 (bradykinin receptor B1): marker via orthology, IEA based on Bdkrb1 (Rno)
- BDNF (brain derived neurotrophic factor): marker via orthology, IEA based on Bdnf (Rno)
- BECN1 (beclin 1): marker via orthology, IEA based on Becn1 (Rno)
- CASP3 (caspase 3): marker via orthology, IEA based on Casp3 (Rno)
- CASP9 (caspase 9): marker, IEP PMID:18369072
- CAT (catalase): marker via orthology, IEA based on Cat (Rno)
- CCL2 (C-C motif chemokine ligand 2): marker via orthology, IEA based on Ccl2 (Rno)
- CCL5 (C-C motif chemokine ligand 5): marker, IEP PMID:18978347; IEP PMID:16249511
- CCN2 (cellular communication network factor 2): marker via orthology, IEA based on Ccn2 (Rno)
- CD34 (CD34 molecule): marker via orthology, IEA based on Cd34 (Rno)
- CD59 (CD59 molecule (CD59 blood group)): marker via orthology, IEA based on Cd59b (Rno)
- CDKAL1 (CDKAL1 threonylcarbamoyladenosine tRNA methylthiotransferase): implicated, IAGP PMID:28821857
- CFB (complement factor B): implicated, IAGP PMID:23864767
- CFH (complement factor H): implicated, IAGP PMID:23864767; IAGP PMID:23296223
- CLDN1 (claudin 1): marker via orthology, IEA based on Cldn1 (Rno)
- CLU (clusterin): implicated, IDA PMID:19875648
- CRP (C-reactive protein): marker, IEP PMID:20012460
- CXCL10 (C-X-C motif chemokine ligand 10): marker, IEP PMID:17194635
- CXCL12 (C-X-C motif chemokine ligand 12): marker, IEP PMID:15630447
- CYBA (cytochrome b-245 alpha chain): marker via orthology, IEA based on Cyba (Rno)
- DLL4 (delta like canonical Notch ligand 4): marker, IEP PMID:34362349
- EDN1 (endothelin 1): implicated, IAGP PMID:18806884 | marker via orthology, IEA based on Edn1 (Rno) | marker, IEP PMID:19293263
- EGFR (epidermal growth factor receptor): marker, IEP PMID:7947554
- ELN (elastin): implicated, IDA PMID:11707314
- ELOVL4 (ELOVL fatty acid elongase 4): marker via orthology, IEA based on Elovl4 (Rno)
- ENG (endoglin): marker, IEP PMID:16202216
- EP300 (EP300 lysine acetyltransferase): implicated via orthology, IEA based on Ep300 (Rno)
- EPO (erythropoietin): implicated, IAGP PMID:18458324; IDA PMID:18235022; IMP PMID:24508793 | marker, IEP PMID:18670462
- F13A1 (coagulation factor XIII A chain): marker, IEP PMID:11375345
- F3 (coagulation factor III, tissue factor): marker, IEP PMID:12417540
- F7 (coagulation factor VII): marker, IEP PMID:10837382
- FGF2 (fibroblast growth factor 2): marker, IEP PMID:9141532 | implicated, IAGP PMID:17997184; IAGP PMID:18279437 | marker via orthology, IEA based on Fgf2 (Rno)
- FLT1 (fms related receptor tyrosine kinase 1): marker via orthology, IEA based on Flt1 (Rno) | implicated, IMP PMID:17143550
- FUCA1 (alpha-L-fucosidase 1): marker via orthology, IEA based on Fuca1 (Rno)
- GAPDH (glyceraldehyde-3-phosphate dehydrogenase): marker via orthology, IEA based on Gapdh (Rno)
- GC (GC vitamin D binding protein): marker, IEP PMID:16080911
- GGT1 (gamma-glutamyltransferase 1): marker, IEP PMID:11311965
- GH1 (growth hormone 1): implicated, IDA PMID:3183302
- GLO1 (glyoxalase I): implicated, IAGP PMID:21738003
- GLUL (glutamate-ammonia ligase): marker via orthology, IEA based on Glul (Rno)
- GSTM1 (glutathione S-transferase mu 1): implicated, IAGP PMID:19752172
- GSTT1 (glutathione S-transferase theta 1): implicated, IAGP PMID:15927971
- HFE (homeostatic iron regulator): implicated, IAGP PMID:15347835
- HGF (hepatocyte growth factor): marker, IEP PMID:15525877; IEP PMID:18335393
- HIF1A (hypoxia inducible factor 1 subunit alpha): marker, IEP PMID:17229797 | implicated via orthology, IEA based on Hif1a (Rno)
- HLA-B (major histocompatibility complex, class I, B): implicated, IAGP PMID:22981956
- HLA-DQB1 (major histocompatibility complex, class II, DQ beta 1): implicated, IAGP PMID:8932997; IAGP PMID:19551681
- HLA-DRB1 (major histocompatibility complex, class II, DR beta 1): implicated, IAGP PMID:23837223
- HRAS (HRas proto-oncogene, GTPase): implicated via orthology, IEA based on Hras (Rno)
- ICAM1 (intercellular adhesion molecule 1): marker, IEP PMID:18834676 | implicated, IAGP PMID:18942221 | marker via orthology, IEA based on Icam1 (Rno)
- IGF1 (insulin like growth factor 1): marker, IEP PMID:17194636 | implicated, IAGP PMID:16873705
- IGF1R (insulin like growth factor 1 receptor): marker via orthology, IEA based on Igf1r (Rno)
- IL10 (interleukin 10): implicated, IAGP PMID:22105495 | marker, IEP PMID:18978347; IEP PMID:16696964; IEP PMID:18988929
- IL18 (interleukin 18): marker, IEP PMID:16260350
- IL1A (interleukin 1 alpha): marker, IEP PMID:18978347
- IL1B (interleukin 1 beta): marker, IEP PMID:18978347; IEP PMID:16284605
- IL6 (interleukin 6): marker, IEP PMID:17725274; IEP PMID:18988929 | implicated, IAGP PMID:19542902; IAGP PMID:19140096
- INS (insulin): implicated, IDA PMID:22046295
- INSR (insulin receptor): implicated via orthology, IEA based on Insr (Mmu)
- IREB2 (iron responsive element binding protein 2): implicated via orthology, IEA based on Ireb2 (Rno)
- ITGA2 (integrin subunit alpha 2): implicated, IAGP PMID:23776381; IAGP PMID:12540964
- ITGA4 (integrin subunit alpha 4): implicated via orthology, IEA based on Itga4 (Rno)
- ITGAM (integrin subunit alpha M): marker via orthology, IEA based on Itgam (Rno)
- ITGB3 (integrin subunit beta 3): marker, IEP PMID:11375345
- KCNJ10 (potassium inwardly rectifying channel subfamily J member 10): implicated via orthology, IEA based on Kcnj10 (Rno)
- KDM1A (lysine demethylase 1A): marker, IEP PMID:23423566 | marker via orthology, IEA based on Kdm1a (Rno)
- KEAP1 (kelch like ECH associated protein 1): marker via orthology, IEA based on Keap1 (Rno)
- LTA (lymphotoxin alpha): implicated, IAGP PMID:11399938
- MESP1 (mesoderm posterior bHLH transcription factor 1): marker, IEP PMID:33221518
- MFN2 (mitofusin 2): marker via orthology, IEA based on Mfn2 (Rno)
- MIR21 (microRNA 21): marker via orthology, IEA based on Mir21 (Rno)
- MIR320A (microRNA 320a): marker, IEP PMID:32178730
- MIR499A (microRNA 499a): marker via orthology, IEA based on Mir499a (Rno)
- MMP2 (matrix metallopeptidase 2): implicated, IDA PMID:12714657 | marker, IEP PMID:18552985
- MMP9 (matrix metallopeptidase 9): marker, IEP PMID:10374894 | implicated, IDA PMID:16643893
- MTHFR (methylenetetrahydrofolate reductase): implicated, IAGP PMID:9040583
- MYSM1 (Myb like, SWIRM and MPN domains 1): implicated, IAGP PMID:21310492
- NFE2L2 (NFE2 like bZIP transcription factor 2): implicated via orthology, IEA based on Nfe2l2 (Rno)
- NGF (nerve growth factor): marker, IEP PMID:18282491 | implicated via orthology, IEA based on Ngf (Rno)
- NOS1 (nitric oxide synthase 1): marker via orthology, IEA based on Nos1 (Rno)
- NOS3 (nitric oxide synthase 3): implicated, IAGP PMID:11918626; IAGP PMID:17973941; IAGP PMID:23776381; 1 more | implicated via orthology, IEA based on Nos3 (Rno)
- NPPA (natriuretic peptide A): marker, IEP PMID:15273657
- NPR3 (natriuretic peptide receptor 3): marker via orthology, IEA based on Npr3 (Rno)
- NR3C1 (nuclear receptor subfamily 3 group C member 1): marker via orthology, IEA based on Nr3c1 (Rno)
- NUTF2 (nuclear transport factor 2): marker, IEP PMID:19404486 | implicated via orthology, IEA based on Nutf2 (Rno)
- OCLN (occludin): marker via orthology, IEA based on Ocln (Rno)
- PDX1 (pancreatic and duodenal homeobox 1): implicated via orthology, IEA based on pdx1 (Dre)
- PF4 (platelet factor 4): marker via orthology, IEA based on Pf4 (Rno)
- PF4V1 (platelet factor 4 variant 1): marker via orthology, IEA based on Pf4 (Rno)
- PGF (placental growth factor): marker via orthology, IEA based on Pgf (Rno)
- PIK3CG (phosphatidylinositol-4,5-bisphosphate 3-kinase catalytic subunit gamma): marker via orthology, IEA based on Pik3cg (Rno)
- PLK4 (polo like kinase 4): marker via orthology, IEA based on Plk4 (Rno)
- PON1 (paraoxonase 1): implicated, IAGP PMID:24100645; IAGP PMID:16949520; IAGP PMID:15270786 | marker, IEP PMID:20012460
- PPARGC1A (PPARG coactivator 1 alpha): marker via orthology, IEA based on Ppargc1a (Rno)
- PTEN (phosphatase and tensin homolog): marker via orthology, IEA based on Pten (Rno)
- RBP4 (retinol binding protein 4): marker, IEP PMID:30135138
- RETN (resistin): marker, IEP PMID:17303077
- ROBO1 (roundabout guidance receptor 1): marker via orthology, IEA based on Robo1 (Rno)
- SERPINA4 (serpin family A member 4): marker, IEP PMID:8950506
- SERPINE1 (serpin family E member 1): marker, IEP PMID:9201602 | implicated, IAGP PMID:23281898; IAGP PMID:19419896
- SERPINF1 (serpin family F member 1): marker, IEP PMID:18455830; IEP PMID:19365032; IEP PMID:15059706 | implicated, IAGP PMID:17658465 | marker via orthology, IEA based on Serpinf1 (Rno)
- SGF29 (SAGA complex associated factor 29): implicated, IAGP PMID:21441570
- SLIT2 (slit guidance ligand 2): marker via orthology, IEA based on Slit2 (Rno)
- SOD1 (superoxide dismutase 1): implicated, IMP PMID:19074809
- SOD3 (superoxide dismutase 3): implicated, IDA PMID:12663605
- THBS1 (thrombospondin 1): marker via orthology, IEA based on Thbs1 (Rno)
- TIMM44 (translocase of inner mitochondrial membrane 44): marker via orthology, IEA based on Timm44 (Rno)
- TLR4 (toll like receptor 4): implicated, IAGP PMID:19135114
- TNF (tumor necrosis factor): implicated, IAGP PMID:22105495 | marker, IEP PMID:10540181; IEP PMID:16284605
- UTS2 (urotensin 2): marker, IEP PMID:18338983
- VCAM1 (vascular cell adhesion molecule 1): marker, IEP PMID:19237221
- VDR (vitamin D receptor): implicated, IAGP PMID:15899948
- VEGFA (vascular endothelial growth factor A): implicated, IAGP PMID:16636650; IAGP PMID:17513698 | marker via orthology, IEA based on Vegfa (Rno) | marker, IEP PMID:9852717
- VPS26A (VPS26 retromer complex component A): implicated, IAGP PMID:28821857
- VTN (vitronectin): marker, IEP PMID:7536680 | marker via orthology, IEA based on Vtn (Rno)
- VWF (von Willebrand factor): marker, IEP PMID:10077454
- WFS1 (wolframin ER transmembrane glycoprotein): implicated, IAGP PMID:28821857
- XRCC1 (X-ray repair cross complementing 1): implicated, IAGP PMID:30472145

Shown not to apply (11):
- AKR1B1 : not implicated, IAGP PMID:21067572
- TNF : not implicated, IAGP PMID:16979413
- GSTT1 : not implicated, IAGP PMID:19752172
- APOE : not implicated, IAGP PMID:11495633
- LTA : not implicated, IAGP PMID:16979413
- ITGA2 : not implicated, IAGP PMID:18806884; IAGP PMID:21632096
- AGER : not implicated, IAGP PMID:22475522; IAGP PMID:14704946; IAGP PMID:22427038
- SERPINE1 : not implicated, IAGP PMID:12660488; IAGP PMID:7974340
- CFB : not implicated, IAGP PMID:23864767
- NOS3 : not implicated, IAGP PMID:16581274; IAGP PMID:17558849; IAGP PMID:22017289
- ACE : not implicated, IAGP PMID:7729604

Further genes annotated to more specific terms (17):
- BCOR (BCL6 corepressor)
- PPARG (peroxisome proliferator activated receptor gamma)
- PDGFRB (platelet derived growth factor receptor beta)
- CORO1C (coronin 1C)
- COL6A3 (collagen type VI alpha 3 chain)
- SRSF6 (serine and arginine rich splicing factor 6)
- CALU (calumenin)
- MIR423 (microRNA 423)
- CCN1 (cellular communication network factor 1)
- MAP3K8 (mitogen-activated protein kinase kinase kinase 8)
- PTPN1 (protein tyrosine phosphatase non-receptor type 1)
- ENPP2 (ectonucleotide pyrophosphatase/phosphodiesterase 2)
- CALD1 (caldesmon 1)
- IL6R (interleukin 6 receptor)
- PDGFB (platelet derived growth factor subunit B)
- COL5A2 (collagen type V alpha 2 chain)
- A2M (alpha-2-macroglobulin)
